Rho protein signal transduction (GO:0007266)
Rattus norvegicus, miEAA, GO Annotations indirect mature

microRNAs (4):
- rno-miR-141-3p
- rno-miR-127-3p
- rno-miR-133a-5p
- rno-miR-30e-5p
